Regulator: Bcor (BCL6 interacting corepressor)
Species: Mus musculus
Database: RegNetwork

Targets (6):
- Bcl6 (B cell leukemia/lymphoma 6)
- Kdm2b (lysine (K)-specific demethylase 2B)
- Mllt3 (myeloid/lymphoid or mixed-lineage leukemia; translocated to, 3)
- Pcgf1 (polycomb group ring finger 1)
- Rnf2 (ring finger protein 2)
- Zbtb7c (zinc finger and BTB domain containing 7C)
